Organism: Homo sapiens
Source: ChEA3 tissue library, lung
Content: genes co-expressed with the factor in samples of this tissue

Co-expressed genes (300):
CEP350, MTRNR2L1, RIF1, ZNF451, ERCC6L2, BIRC6, SMG1P1, ZBED6, MGA, SETX, RANBP2, NRSN1, BRWD1, MTRNR2L12, MTRNR2L8, ZNF407, LNPEP, DMXL1, ATAD2B, KMT2C, PRR14L, ALMS1, PLLP, HELZ, CRYBG3,
CHD9, NBEAL1, HERC1, VCPIP1, XRN1, MYCBP2, RNF169, PLCG2, KDM5A, BLTP1, USP34, ANKRD36, ATM, MED13, ZNF292, BDP1, PHF3, ATR, SPG11, ATRX, ASH1L, MTRNR2L11, TMEM14EP, LTN1, PCNX1,
MDN1, TULP4, VPS13C, JMJD1C, UBR1, ZNF678, PHIP, DICER1, NOTCH2NLA, FRYL, CPLANE1, BTAF1, TAS2R64P, LCOR, MKLN1, RAPGEF6, ZNF91, UBR3, CTD-2540L5.9, MTR, MON2, RLIM, ATF7IP, WDFY3, ZNF644,
SP3, TBL1XR1, AKAP9, RP11-21M7.2, LRBA, DST, SMG1P3, RIMBP3C, SMG1, SETD2, ZNF782, PSMD10P1, RC3H1, ARFGEF1, RP11-274B21.1, ELK4, BPTF, MTRNR2L6, PIKFYVE, BAZ2B, ZNF254, ERBIN, UBR2, SACK1A, SMG1P4,
RP11-568G11.4, GOLGB1, PRDX3P4, RP11-829H16.5, POMK, DYNC2H1, SCAF8, HIVEP1, CTC-250P20.1, UTRN, RICTOR, SNX13, TNRC6B, ZFX, GPATCH2L, TUT7, RP11-157K17.5, USP24, CDK13, VPS13B, NF1, MAPK6P3, TUT4, CEP192, INO80D,
TASOR2, TAS2R30, LPP, RP11-160A9.3, ZZZ3, TAS2R18P, CHD6, SPICE1, ERCC6, VPS13D, NIPBL, GPR52, RP11-767L7.2, NSD1, SCAF11, LYST, TAOK1, VPS13A, UBA6, LRRTM2, RBM12B, DOP1A, ZNF236, AC092881.1, PCM1,
ZNF805, CENPC, TRAPPC8, FNIP1, SMCHD1, GDAP2, GAPVD1, UBE3A, NCOA2, ATG2B, PRSS48, HMGB3P9, RAB3GAP2, FNDC3B, ACAP2, RP11-1023L17.1, SLF2, FBXW7, KMT2A, TRIP11, WDR74, RP1-224A6.8, DENND1B, BNIP3P42, UBR5,
KRT18P31, STAG1, ANKRD36B, HMBOX1, PPEF2, GLRX5, ZNF417, GCC2, TRPM7, RP11-474L11.5, TRIP12, ANKRD26, SLC5A3, PHC3, MAP3K2, PATJ, USP9X, ZMYM2, ZNF141, RP11-315D13.1, KDM4C, LRRC37A4P, TOR1AIP2, LATS1, CLASP1,
CBX5P1, APC, ZNF800, TTC21B, TASOR, ZNF107, ZNF484, SNRPGP18, EGLN3P1, UHMK1, ARFGEF2, RP11-239C9.1, ZNF160, RP11-17E4.1, OTULIN, UBE2CP1, AP000769.1, CLOCK, ZBTB37, KANSL1, TTN, RP11-556O9.3, PIK3C2A, ANKRD17, DGKH,
BRAF, CLDN20, COG5, RP11-797J4.1, RP4-620E11.4, AC159540.14, MDM4, PFN1P2, WAPL, NIN, KDM6A, RP11-508N12.3, ZBTB38, CLASP2, RB1CC1, IKZF2, DIP2B, ARHGAP5, DIAPH2, CH17-472G23.4, ITPR2, MSH3, MAP3K1, TNKS, PARP14,
KLHL11, ZC3H11A, YBX1P7, ZNF81, RP11-631M6.3, SRMP2, ATXN1, TTC3, THADA, ZNF808, ZNF354B, ZBTB11, MTRNR2L10, INVS, SESN3, AFF4, NUFIP2, ICE1, ZFYVE16, NDUFB4P6, MIB1, CHD2, RP11-1070B7.3, UBN2, NCOR1,
BMP2K, TET2, SMG1P2, CHD1, DNAJC13, BRD10, PBRM1, H2AC20, RNF213, CAPN7, SAMD11P1, TPR, RALGAPB, PDS5A, AHR, CCNT2, MORC3, ARHGEF12, FBXL4, LRIG2, EVI5, CHCHD4P5, EXOC4, RP11-631M21.7, MACF1

Transcription factor: ZNF460 (zinc finger protein 460)
